# Pa2g4

Organism: Mus musculus
Source: miEAA, NPInter mature

microRNAs (4):
mmu-miR-1193-3p mmu-miR-1900 mmu-miR-3099-3p mmu-miR-693-3p
